Set: multivesicular body (GO:0005771)
Species: Caenorhabditis elegans
Database: WormEnrichr library GO Cellular Component AutoRIF
Set type: genes linked to the term through PubMed papers that mention both

Genes (27):
hgrs-1, obr-1, klp-4, mvb-12, unc-108, klp-6, daf-2, ral-1, unc-11, sma-6, lov-1, rme-8, rab-8, glr-1, daf-4, lin-3, vps-34, let-23, tsg-101, F21D5.3, bec-1, unc-51, fpn-1.1, sli-1, arf-6,
lig-4, lgg-1
